# Alport Syndrome, Autosomal Recessive

Organism: Homo sapiens
Source: Harmonizome dataset DisGeNET Gene-Disease Associations
Set type: disease
Association: gene-disease associations curated from genetic association studies
Measurement: genetic association by data aggregation from genome-wide association and other genetic association studies

Genes (8):
COL4A3 COL4A4 COL4A5 COL4A6 LAMB2 MPV17 MYH9 NPHS2

Link: https://www.disgenet.org/browser/0/1/0/C1567744
